Spina bifida
Homo sapiens, Enrichr library Jensen DISEASES

Set type: genes associated with a disease
Resource: http://diseases.jensenlab.org/

Genes (37):
- ACHE (acetylcholinesterase (Yt blood group))
- ACTL6A (actin like 6A)
- ACTL6B (actin like 6B)
- AFP (alpha fetoprotein)
- ALDH1A2 (aldehyde dehydrogenase 1 family member A2)
- BHMT (betaine--homocysteine S-methyltransferase)
- CELSR1 (cadherin EGF LAG seven-pass G-type receptor 1)
- CITED2 (Cbp/p300 interacting transactivator with ED-rich tail 2)
- COL23A1 (collagen type XXIII alpha 1 chain)
- CYP26A1 (cytochrome P450 family 26 subfamily A member 1)
- DPF1 (double PHD fingers 1)
- FKBP8 (FKBP prolyl isomerase 8)
- GRHL3 (grainyhead like transcription factor 3)
- HOXA2 (homeobox A2)
- ITPK1 (inositol-tetrakisphosphate 1-kinase)
- MTHFD1 (methylenetetrahydrofolate dehydrogenase, cyclohydrolase and formyltetrahydrofolate synthetase 1)
- MTHFR (methylenetetrahydrofolate reductase)
- MTR (5-methyltetrahydrofolate-homocysteine methyltransferase)
- MTRR (5-methyltetrahydrofolate-homocysteine methyltransferase reductase)
- NODAL (nodal growth differentiation factor)
- PAX1 (paired box 1)
- PAX3 (paired box 3)
- PCMT1 (protein-L-isoaspartate (D-aspartate) O-methyltransferase)
- PRMT9 (protein arginine methyltransferase 9)
- SATB2 (SATB homeobox 2)
- SCRIB (scribble planar cell polarity protein)
- SELENOH (selenoprotein H)
- SHROOM3 (shroom family member 3)
- SRPRB (SRP receptor subunit beta)
- TBXT (T-box transcription factor T)
- TCP10L3 (t-complex 10 like 3 (pseudogene))
- TMEM184C (transmembrane protein 184C)
- UNCX (UNC homeobox)
- VANGL1 (VANGL planar cell polarity protein 1)
- VANGL2 (VANGL planar cell polarity protein 2)
- ZIC1 (Zic family zinc finger 1)
- ZIC2 (Zic family zinc finger 2)
